Phenotype: Deviation of the 2nd finger
Species: Homo sapiens
Database: Human Phenotype Ontology gene annotations
Description: Displacement of the 2nd finger from its normal position.
Identifier: HP:0009468
Synonyms: Deviated index finger; Displaced index finger
Parent terms: is a Deviation of finger; is a Abnormal 2nd finger morphology
Child terms with annotated genes: Ulnar deviation of the 2nd finger (9); Radial deviation of the 2nd finger (7); Clinodactyly of the 2nd finger (10)

Genes with this phenotype in their diseases (2):
- OPA3 (outer mitochondrial membrane lipid metabolism regulator OPA3): Autosomal dominant optic atrophy and cataract (ORPHA:67036, occasional)
- MED25 (mediator complex subunit 25): Basel-Vanagaite-Smirin-Yosef syndrome (ORPHA:464738, occasional)

Further genes annotated to more specific terms (22):
ALPK3 ANKRD11 BMP2 BMPR1B CANT1 CHSY1 CSGALNACT1 ERI1 FLNA FOXP2 GDF5 HNRNPR HOXA13 HOXD13 IFT140 IHH KNSTRN MED12 PIK3CD PTRH2 TGDS TOP2B
